Organism: Homo sapiens
Source: Harmonizome dataset DISEASES Text-mining Gene-Disease Association Evidence Scores
Set type: disease
Association: gene-disease associations from automated text-mining of biomedical literature
Measurement: association by text-mining

Genes (17):
- SMARCB1 (SWI/SNF related BAF chromatin remodeling complex subunit B1)
- MB (myoglobin)
- HMGA2 (high mobility group AT-hook 2)
- CALB2 (calbindin 2)
- CD68 (CD68 molecule)
- KRT5 (keratin 5)
- CALM3 (calmodulin 3)
- CALM2 (calmodulin 2)
- CALM1 (calmodulin 1)
- PIK3C2A (phosphatidylinositol-4-phosphate 3-kinase catalytic subunit type 2 alpha)
- CD34 (CD34 molecule)
- WT1 (WT1 transcription factor)
- ACP3 (acid phosphatase 3)
- LYZ (lysozyme)
- F8 (coagulation factor VIII)
- PCNA (proliferating cell nuclear antigen)
- AR (androgen receptor)

Gene set: proliferative fasciitis
